Organism: Homo sapiens
Source: IntOGen compendium of mutational cancer drivers (part 2 of 2)

In ESCA, continued:
- CDH1 (cadherin 1)
- CDH11 (cadherin 11)
- CDKN2A (cyclin dependent kinase inhibitor 2A)
- CDX2 (caudal type homeobox 2)
- CREBBP (CREB binding lysine acetyltransferase)
- CSMD3 (CUB and Sushi multiple domains 3)
- CTNNB1 (catenin beta 1)
- CTNND2 (catenin delta 2)
- DCC (DCC netrin 1 receptor)
- EP300 (EP300 lysine acetyltransferase)
- EPHA3 (EPH receptor A3)
- ERBB2 (erb-b2 receptor tyrosine kinase 2)
- ERBB4 (erb-b2 receptor tyrosine kinase 4)
- FAT1 (FAT atypical cadherin 1)
- FAT4 (FAT atypical cadherin 4)
- FBXW7 (F-box and WD repeat domain containing 7)
- GNAS (GNAS complex locus)
- GRM3 (glutamate metabotropic receptor 3)
- H3C2 (H3 clustered histone 2)
- HLA-A (major histocompatibility complex, class I, A)
- HLA-B (major histocompatibility complex, class I, B)
- IL7R (interleukin 7 receptor)
- KAT6A (lysine acetyltransferase 6A)
- KDM6A (lysine demethylase 6A)
- KMT2C (lysine methyltransferase 2C)
- KMT2D (lysine methyltransferase 2D)
- KRAS (KRas proto-oncogene, GTPase)
- LRP1B (LDL receptor related protein 1B)
- MSN (moesin)
- MYH9 (myosin heavy chain 9)
- NBEA (neurobeachin)
- NCOA2 (nuclear receptor coactivator 2)
- NCOR2 (nuclear receptor corepressor 2)
- NFE2L2 (NFE2 like bZIP transcription factor 2)
- NOTCH1 (notch receptor 1)
- NOTCH2 (notch receptor 2)
- NRG1 (neuregulin 1)
- NSD1 (nuclear receptor binding SET domain protein 1)
- NUMA1 (nuclear mitotic apparatus protein 1)
- NUTM1 (NUT midline carcinoma family member 1)
- PBRM1 (polybromo 1)
- PIK3CA (phosphatidylinositol-4,5-bisphosphate 3-kinase catalytic subunit alpha)
- POLD1 (DNA polymerase delta 1, catalytic subunit)
- PREX2 (phosphatidylinositol-3,4,5-trisphosphate dependent Rac exchange factor 2)
- PTCH1 (patched 1)
- PTEN (phosphatase and tensin homolog)
- PTPRD (protein tyrosine phosphatase receptor type D)
- PTPRT (protein tyrosine phosphatase receptor type T)
- RB1 (RB transcriptional corepressor 1)
- RNF213 (ring finger protein 213)
- RNF43 (ring finger protein 43)
- ROBO2 (roundabout guidance receptor 2)
- SETD1B (SET domain containing 1B, histone lysine methyltransferase)
- SMAD4 (SMAD family member 4)
- SMARCA4 (SWI/SNF related BAF chromatin remodeling complex subunit ATPase 4)
- TGFBR1 (transforming growth factor beta receptor 1)
- TGFBR2 (transforming growth factor beta receptor 2)
- TP53 (tumor protein p53)
- TSC2 (TSC complex subunit 2)
- ZNF208 (zinc finger protein 208)
- ZNF521 (zinc finger protein 521)
- ZNF750 (zinc finger protein 750)

In SKCM (30):
AKAP9, AKT3, ARID2, BAP1, BRAF, CDKN2A, CNOT9, EIF1AX, GNAQ, IDH1, IKZF1, KMT2D, KNSTRN, MAP2K1, NBEA, NF1, NRAS, PBRM1, PIK3CA, PLAG1, PPP6C, PTEN, PTPRD, RAC1, RB1,
RHOA, SETD2, SF3B1, TP53, TSC1

In STOMACH (18):
- AKAP9 (A-kinase anchoring protein 9)
- APC (APC regulator of Wnt signaling pathway)
- AR (androgen receptor)
- ASXL1 (ASXL transcriptional regulator 1)
- CDKN2A (cyclin dependent kinase inhibitor 2A)
- CYLD (CYLD lysine 63 deubiquitinase)
- EP300 (EP300 lysine acetyltransferase)
- FAT3 (FAT atypical cadherin 3)
- FAT4 (FAT atypical cadherin 4)
- JAK1 (Janus kinase 1)
- KMT2C (lysine methyltransferase 2C)
- KMT2D (lysine methyltransferase 2D)
- KRAS (KRas proto-oncogene, GTPase)
- MYH9 (myosin heavy chain 9)
- NSD1 (nuclear receptor binding SET domain protein 1)
- RB1 (RB transcriptional corepressor 1)
- SMAD4 (SMAD family member 4)
- TP53 (tumor protein p53)

In (30):
- AKT1 (AKT serine/threonine kinase 1)
- CBL (Cbl proto-oncogene)
- CHD4 (chromodomain helicase DNA binding protein 4)
- CREBBP (CREB binding lysine acetyltransferase)
- CTCF (CCCTC-binding factor)
- ETV6 (ETS variant transcription factor 6)
- EZH2 (enhancer of zeste 2 polycomb repressive complex 2 subunit)
- FAT4 (FAT atypical cadherin 4)
- FLT3 (fms related receptor tyrosine kinase 3)
- GATA3 (GATA binding protein 3)
- IL7R (interleukin 7 receptor)
- JAK1 (Janus kinase 1)
- JAK2 (Janus kinase 2)
- JAK3 (Janus kinase 3)
- KDM6A (lysine demethylase 6A)
- KLF4 (KLF transcription factor 4)
- KMT2D (lysine methyltransferase 2D)
- KRAS (KRas proto-oncogene, GTPase)
- MED12 (mediator complex subunit 12)
- NCOR1 (nuclear receptor corepressor 1)
- NF1 (neurofibromin 1)
- NOTCH1 (notch receptor 1)
- NRAS (NRAS proto-oncogene, GTPase)
- NSD2 (nuclear receptor binding SET domain protein 2)
- PHF6 (PHD finger protein 6)
- PTPN11 (protein tyrosine phosphatase non-receptor type 11)
- RUNX1 (RUNX family transcription factor 1)
- SETD2 (SET domain containing 2, histone lysine methyltransferase)
- TBL1XR1 (TBL1X/Y related 1)
- TP53 (tumor protein p53)

In CESC (40):
PTEN PIK3CA HLA-A NOTCH1 FAS MAPK1 LATS1 CASP8 MED12 NFE2L2 BRCA2 B2M CDK12 TGFBR2 SND1 EIF3E AKT1 SMAD4 ERCC3 ERBB2 EP300 STK11 HLA-B KRAS SIRPA
NF2 TP53 TP63 MCM7 KMT2C RB1 FBXW7 CLIP1 KMT2D BAP1 SPEN KLF5 ERBB3 FAT1 ARID1A

In PROSTATE (30):
TP53, RNF43, SPOP, PRDM1, CTNNB1, KMT2C, KMT2D, RB1, AKT3, APC, NRAS, CYLD, BRAF, BRCA2, PIK3CA, AR, SMAD4, HRAS, ALK, PTEN, AKT1, MED12, CDK12, MYH11, NCOR1,
IL6ST, JAK1, ATM, KDM6A, ZMYM3

In SARCNOS (5):
CACNA1D, TP53, AKT1, SUZ12, ATRX

In OS (14):
ALDH2, ARID1A, ATRX, CDKN2A, FAT1, IDH1, IDH2, LRP1B, MET, PTCH1, RB1, SETD2, TP53, ZFHX3

In NBL (28):
- ALK (ALK receptor tyrosine kinase)
- ATRX (ATRX chromatin remodeler)
- BCORL1 (BCL6 corepressor like 1)
- CHD4 (chromodomain helicase DNA binding protein 4)
- DOT1L (DOT1 like histone lysine methyltransferase)
- ERBB3 (erb-b2 receptor tyrosine kinase 3)
- ETV4 (ETS variant transcription factor 4)
- FBLN2 (fibulin 2)
- FBN2 (fibrillin 2)
- FLT4 (fms related receptor tyrosine kinase 4)
- KMT2D (lysine methyltransferase 2D)
- LRP1B (LDL receptor related protein 1B)
- MED12 (mediator complex subunit 12)
- MSI2 (musashi RNA binding protein 2)
- MYCN (MYCN proto-oncogene, bHLH transcription factor)
- MYH9 (myosin heavy chain 9)
- MYO5A (myosin VA)
- NCOR1 (nuclear receptor corepressor 1)
- NF1 (neurofibromin 1)
- PRDM2 (PR/SET domain 2)
- PRUNE2 (prune homolog 2 with BCH domain)
- PTPN11 (protein tyrosine phosphatase non-receptor type 11)
- RANBP2 (RAN binding protein 2)
- SMARCB1 (SWI/SNF related BAF chromatin remodeling complex subunit B1)
- TNC (tenascin C)
- TP53 (tumor protein p53)
- TP63 (tumor protein p63)
- USP6 (ubiquitin specific peptidase 6)

In NSCLC (45):
ALK APC AR ARHGEF10 ARID1A ARID2 ATM B2M BRAF CBLB CDKN2A CREBBP CTNNB1 CYLD EGFR ERBB2 GNAQ JAK2 KEAP1 KMT2D KRAS LRP1B MAP2K1 MET MYH9
NF1 NFE2L2 NIPBL NOTCH1 PBRM1 PIK3CA PTEN PTPRK RB1 RBM10 RET SETD1B SETD2 SMAD4 SMARCA4 STK11 TFRC TP53 U2AF1 ZNF395

In SCLC (27):
ALK, ARAF, ARHGEF10, ARID1A, ARNT, BAZ1A, CREBBP, EP300, FAT1, FAT4, HGF, KDM6A, KMT2C, KMT2D, LIFR, LRP1B, NBEA, NCOR1, NOTCH1, NOTCH2, PPP2R1A, PTEN, RB1, RUNX1T1, TP53,
TSC2, ZEB1

In READ (15):
- AMER1 (APC membrane recruitment protein 1)
- APC (APC regulator of Wnt signaling pathway)
- BRAF (B-Raf proto-oncogene, serine/threonine kinase)
- EGFR (epidermal growth factor receptor)
- ERBB2 (erb-b2 receptor tyrosine kinase 2)
- FAT3 (FAT atypical cadherin 3)
- FBXW7 (F-box and WD repeat domain containing 7)
- KRAS (KRas proto-oncogene, GTPase)
- LRP1B (LDL receptor related protein 1B)
- NFATC2 (nuclear factor of activated T cells 2)
- NOTCH1 (notch receptor 1)
- SMAD4 (SMAD family member 4)
- SOCS1 (suppressor of cytokine signaling 1)
- TCF7L2 (transcription factor 7 like 2)
- TP53 (tumor protein p53)

In WT (8):
- AMER1 (APC membrane recruitment protein 1)
- CTNNB1 (catenin beta 1)
- DGCR8 (DGCR8 microprocessor complex subunit)
- DROSHA (drosha ribonuclease III)
- MLLT1 (MLLT1 super elongation complex subunit)
- REST (RE1 silencing transcription factor)
- SIX1 (SIX homeobox 1)
- TP53 (tumor protein p53)

In CHOL (63):
ANK1, APC, AR, ARAF, ARID1A, ARID2, ASXL1, ATM, BAP1, BCOR, BIRC6, BRAF, BRCA2, CDH11, CDKN2A, CLTC, CTNNA2, ELF3, EP300, EPHA2, ERBB2, ERBB3, ERBB4, FAT3, FBLN2,
FBXW7, FGFR2, GPC5, GRIN2A, IDH1, IDH2, IKZF3, KEAP1, KMT2C, KMT2D, KRAS, LRP1B, MAP2K4, MYH11, N4BP2, NCOR1, NF1, NOTCH1, NRAS, PBRM1, PIK3CA, PIK3R1, PRKD1, PTCH1, PTEN,
RBM10, RNF213, RNF43, SF3B1, SMAD4, SMARCA4, STK11, TP53, TRRAP, TSC2, U2AF1, USP9X, ZNF429

In MLYM (58):
ANKRD11, ARID1A, ARID1B, B2M, BCL10, BCL2, BCL6, BCL7A, BRAF, BTG2, CARD11, CCND3, CD79B, CDKN2A, CREBBP, CXCR4, DDX3X, EBF1, EP300, EZH2, FAS, FBXO11, FCGR2B, FOXO1, GNA13,
HLA-A, HLA-B, ID3, IRF4, JAK1, KLHL6, KMT2D, MEF2B, MYC, MYD88, NFKBIA, NFKBIE, NOTCH2, NSD1, P2RY8, PCBP1, POU2F2, RHOA, ROBO2, SGK1, SIRPA, SMARCA4, SOCS1, SPEN, STAT3,
STAT6, TBL1XR1, TET2, TMSB4X, TNC, TNFRSF14, TP53, ZFP36L1

In ANSC (14):
- FAT4 (FAT atypical cadherin 4)
- PIK3CA (phosphatidylinositol-4,5-bisphosphate 3-kinase catalytic subunit alpha)
- KMT2D (lysine methyltransferase 2D)
- STK11 (serine/threonine kinase 11)
- COL1A1 (collagen type I alpha 1 chain)
- KMT2C (lysine methyltransferase 2C)
- APC (APC regulator of Wnt signaling pathway)
- KRAS (KRas proto-oncogene, GTPase)
- IKZF1 (IKAROS family zinc finger 1)
- FAT1 (FAT atypical cadherin 1)
- BIRC6 (baculoviral IAP repeat containing 6)
- PTPRC (protein tyrosine phosphatase receptor type C)
- FBXW7 (F-box and WD repeat domain containing 7)
- TP53 (tumor protein p53)

In EGC (11):
- APC (APC regulator of Wnt signaling pathway)
- ARID1A (AT-rich interaction domain 1A)
- CDKN2A (cyclin dependent kinase inhibitor 2A)
- ERBB2 (erb-b2 receptor tyrosine kinase 2)
- KRAS (KRas proto-oncogene, GTPase)
- MAP2K4 (mitogen-activated protein kinase kinase 4)
- PTPRD (protein tyrosine phosphatase receptor type D)
- ROBO2 (roundabout guidance receptor 2)
- SETD2 (SET domain containing 2, histone lysine methyltransferase)
- SMARCA4 (SWI/SNF related BAF chromatin remodeling complex subunit ATPase 4)
- TP53 (tumor protein p53)

In ESCC (22):
- KRAS (KRas proto-oncogene, GTPase)
- ZBTB16 (zinc finger and BTB domain containing 16)
- PTPRD (protein tyrosine phosphatase receptor type D)
- KMT2A (lysine methyltransferase 2A)
- SMAD4 (SMAD family member 4)
- CLIP1 (CAP-Gly domain containing linker protein 1)
- APC (APC regulator of Wnt signaling pathway)
- ARID1A (AT-rich interaction domain 1A)
- MSN (moesin)
- PIK3CA (phosphatidylinositol-4,5-bisphosphate 3-kinase catalytic subunit alpha)
- TP53 (tumor protein p53)
- NTRK3 (neurotrophic receptor tyrosine kinase 3)
- KDM6A (lysine demethylase 6A)
- ERBB2 (erb-b2 receptor tyrosine kinase 2)
- TEC (tec protein tyrosine kinase)
- SMARCA4 (SWI/SNF related BAF chromatin remodeling complex subunit ATPase 4)
- FAT1 (FAT atypical cadherin 1)
- RAP1GDS1 (Rap1 GTPase-GDP dissociation stimulator 1)
- ARID2 (AT-rich interaction domain 2)
- PREX2 (phosphatidylinositol-3,4,5-trisphosphate dependent Rac exchange factor 2)
- CDKN2A (cyclin dependent kinase inhibitor 2A)
- MAP2K4 (mitogen-activated protein kinase kinase 4)

In MT (12):
APC, ARID1A, BIRC6, FAT4, GRIN2A, IDH1, KRAS, LRP1B, PTEN, RB1, SMARCD1, TP53

In NETNOS (9):
KMT2D, CREBBP, APC, LRP1B, FAT3, TP53, FBXW7, FAT4, PDGFRB

In UM (10):
GNAQ, LRP1B, SF3B1, BAP1, FAT1, EIF1AX, GNA11, CYSLTR2, APC, PPP2R1A

In VULVA (13):
BRCA2 KMT2B FAT1 MAML2 NOTCH1 FAT2 APC CASP8 BCL11B TP53 PIK3CA ZFHX3 CREBBP

In DLBCLNOS (86):
PTPN6, SOCS1, TCL1A, TMSB4X, KRAS, PRDM1, PIM1, MALT1, PREX2, PABPC1, EBF1, BRAF, ID3, BCL2, RASA2, FHIT, KDR, TBX3, TP53, ARID1A, MEF2B, P2RY8, B2M, TBL1XR1, BIRC6,
KMT2D, PTPRC, SGK1, CREBBP, XPO1, UBE2A, FAT4, IRF4, DGCR8, CXCR4, BCL10, IKZF3, CARD11, TNFRSF14, CCND3, MAP2K1, DDX3X, H3C2, HLA-B, CDK12, BTG1, NOTCH2, FAS, BCR, HLA-A,
BCL11B, NFKBIA, MYD88, ZFHX3, BCL7A, CD79B, ARID1B, EZH2, POU2F2, HLA-C, CD274, CIITA, BTG2, RHOA, STAT3, STAT6, NFKB2, AR, NFKBIE, PAX5, CD58, BCL6, FAT3, EP300, CDH1,
LYN, SPEN, ETV6, NCOR1, RBM38, DOT1L, NOTCH1, CCR7, TNFAIP3, PRKCB, GNA13

In GBC (10):
PBRM1, KDM6A, KDM5A, PSIP1, SMAD4, AR, TP53, KMT2C, ARID1A, ARID2

In LMS (15):
AR, ATRX, CAMTA1, DDX6, ERBB2, GLI1, MDM2, NCOR2, NF1, PIK3CA, RB1, TP53, TRRAP, USP9X, WNK2

In NPC (37):
- CNTRL (centriolin)
- ZNF780A (zinc finger protein 780A)
- KEAP1 (kelch like ECH associated protein 1)
- KAT6B (lysine acetyltransferase 6B)
- NOTCH1 (notch receptor 1)
- ZNF90 (zinc finger protein 90)
- KMT2D (lysine methyltransferase 2D)
- FAT1 (FAT atypical cadherin 1)
- LRP1B (LDL receptor related protein 1B)
- ZNF680 (zinc finger protein 680)
- ZNF521 (zinc finger protein 521)
- ARID2 (AT-rich interaction domain 2)
- SPEN (spen family transcriptional repressor)
- CYLD (CYLD lysine 63 deubiquitinase)
- NSD1 (nuclear receptor binding SET domain protein 1)
- ZNF626 (zinc finger protein 626)
- FBXW7 (F-box and WD repeat domain containing 7)
- NRAS (NRAS proto-oncogene, GTPase)
- HLA-A (major histocompatibility complex, class I, A)
- KMT2C (lysine methyltransferase 2C)
- HRAS (HRas proto-oncogene, GTPase)
- CDKN2A (cyclin dependent kinase inhibitor 2A)
- ZNF721 (zinc finger protein 721)
- CASP8 (caspase 8)
- ZNF93 (zinc finger protein 93)
- MYH11 (myosin heavy chain 11)
- PIK3CA (phosphatidylinositol-4,5-bisphosphate 3-kinase catalytic subunit alpha)
- PTCH1 (patched 1)
- NUTM2D (NUT family member 2D)
- ZEB1 (zinc finger E-box binding homeobox 1)
- EP300 (EP300 lysine acetyltransferase)
- TET1 (tet methylcytosine dioxygenase 1)
- ZNF331 (zinc finger protein 331)
- TP53 (tumor protein p53)
- DSP (desmoplakin)
- USP9X (ubiquitin specific peptidase 9 X-linked)
- AR (androgen receptor)

In LUSC (77):
- ARHGAP35 (Rho GTPase activating protein 35)
- ARID1A (AT-rich interaction domain 1A)
- ARID1B (AT-rich interaction domain 1B)
- ATM (ATM serine/threonine kinase)
- BCR (BCR activator of RhoGEF and GTPase)
- BIRC3 (baculoviral IAP repeat containing 3)
- BRCA2 (BRCA2 DNA repair associated)
- CD209 (CD209 molecule)
- CDH10 (cadherin 10)
- CDH11 (cadherin 11)
- CDKN2A (cyclin dependent kinase inhibitor 2A)
- CREBBP (CREB binding lysine acetyltransferase)
- CSMD3 (CUB and Sushi multiple domains 3)
- CTNND2 (catenin delta 2)
- CUL3 (cullin 3)
- CUX1 (cut like homeobox 1)
- DROSHA (drosha ribonuclease III)
- EBF1 (EBF transcription factor 1)
- EGFR (epidermal growth factor receptor)
- EP300 (EP300 lysine acetyltransferase)
- ESR1 (estrogen receptor 1)
- FAM135B (family with sequence similarity 135 member B)
- FAT1 (FAT atypical cadherin 1)
- FAT3 (FAT atypical cadherin 3)
- FBXW7 (F-box and WD repeat domain containing 7)
- FGFR2 (fibroblast growth factor receptor 2)
- FGFR3 (fibroblast growth factor receptor 3)
- FLT4 (fms related receptor tyrosine kinase 4)
- FOXO1 (forkhead box O1)
- HLA-A (major histocompatibility complex, class I, A)
- HRAS (HRas proto-oncogene, GTPase)
- KDM6A (lysine demethylase 6A)
- KEAP1 (kelch like ECH associated protein 1)
- KLF5 (KLF transcription factor 5)
- KMT2C (lysine methyltransferase 2C)
- KMT2D (lysine methyltransferase 2D)
- KRAS (KRas proto-oncogene, GTPase)
- LATS2 (large tumor suppressor kinase 2)
- LRP1B (LDL receptor related protein 1B)
- MAML2 (mastermind like transcriptional coactivator 2)
- MB21D2 (Mab-21 domain containing 2)
- MUC6 (mucin 6, oligomeric mucus/gel-forming (gene/pseudogene))
- NCOA2 (nuclear receptor coactivator 2)
- NF1 (neurofibromin 1)
- NFE2L2 (NFE2 like bZIP transcription factor 2)
- NOTCH1 (notch receptor 1)
- NRAS (NRAS proto-oncogene, GTPase)
- NRK (Nik related kinase)
- NSD1 (nuclear receptor binding SET domain protein 1)
- NSD3 (nuclear receptor binding SET domain protein 3)
- NUP98 (nucleoporin 98 and 96 precursor)
- PABPC1 (poly(A) binding protein cytoplasmic 1)
- PDGFRA (platelet derived growth factor receptor alpha)
- PIK3CA (phosphatidylinositol-4,5-bisphosphate 3-kinase catalytic subunit alpha)
- PIK3R1 (phosphoinositide-3-kinase regulatory subunit 1)
- POLQ (DNA polymerase theta)
- PSPC1 (paraspeckle component 1)
- PTEN (phosphatase and tensin homolog)
- RAD21 (RAD21 cohesin complex component)
- RANBP2 (RAN binding protein 2)
- RASA1 (RAS p21 protein activator 1)
- RB1 (RB transcriptional corepressor 1)
- RGPD3 (RANBP2 like and GRIP domain containing 3)
- RGS7 (regulator of G protein signaling 7)
- RHPN2 (rhophilin Rho GTPase binding protein 2)
- RNF213 (ring finger protein 213)
- RNF43 (ring finger protein 43)
- RUNX1T1 (RUNX1 partner transcriptional co-repressor 1)
- STAG2 (STAG2 cohesin complex component)
- SUSD2 (sushi domain containing 2)
- TNC (tenascin C)
- TP53 (tumor protein p53)
- USP6 (ubiquitin specific peptidase 6)
- USP8 (ubiquitin specific peptidase 8)
- ZEB1 (zinc finger E-box binding homeobox 1)
- ZNF521 (zinc finger protein 521)
- ZNF750 (zinc finger protein 750)

In UTUC (21):
- ARHGAP35 (Rho GTPase activating protein 35)
- ARID1A (AT-rich interaction domain 1A)
- ATM (ATM serine/threonine kinase)
- ATR (ATR checkpoint kinase)
- CLTC (clathrin heavy chain)
- CREBBP (CREB binding lysine acetyltransferase)
- EP300 (EP300 lysine acetyltransferase)
- ERBB3 (erb-b2 receptor tyrosine kinase 3)
- FAT1 (FAT atypical cadherin 1)
- FGFR3 (fibroblast growth factor receptor 3)
- HIP1 (huntingtin interacting protein 1)
- HRAS (HRas proto-oncogene, GTPase)
- MB21D2 (Mab-21 domain containing 2)
- MLLT6 (MLLT6, PHD finger containing)
- N4BP2 (NEDD4 binding protein 2)
- NSD2 (nuclear receptor binding SET domain protein 2)
- PABPC1 (poly(A) binding protein cytoplasmic 1)
- PIK3CA (phosphatidylinositol-4,5-bisphosphate 3-kinase catalytic subunit alpha)
- SETD1B (SET domain containing 1B, histone lysine methyltransferase)
- TP53 (tumor protein p53)
- TSC1 (TSC complex subunit 1)

In PLMESO (39):
ARHGAP5, ATM, BAP1, BCOR, CSMD3, CYP2C8, DDX3X, DGCR8, FAT4, FGFR3, FLG, HLA-DQA1, KMT2D, LATS2, LRP1B, MGA, NCOR1, NCOR2, NF1, NF2, NFKB2, NIN, PBRM1, PDZD2, PI4KA,
PIK3CA, PTCH1, PTPRB, RHOA, SETD2, SETDB1, SHTN1, SMO, SRGAP3, TAF15, TBL1XR1, TP53, TRAF7, WNK2

In BL (25):
- ID3 (inhibitor of DNA binding 3)
- DDX3X (DEAD-box helicase 3 X-linked)
- TFAP4 (transcription factor AP-4)
- FAT1 (FAT atypical cadherin 1)
- RHOA (ras homolog family member A)
- FBXO11 (F-box protein 11)
- SMARCA4 (SWI/SNF related BAF chromatin remodeling complex subunit ATPase 4)
- ARID1A (AT-rich interaction domain 1A)
- PHF6 (PHD finger protein 6)
- BCL7A (BAF chromatin remodeling complex subunit BCL7A)
- MYC (MYC proto-oncogene, bHLH transcription factor)
- BCR (BCR activator of RhoGEF and GTPase)
- FOXO1 (forkhead box O1)
- TBL1XR1 (TBL1X/Y related 1)
- PCBP1 (poly(rC) binding protein 1)
- TP53 (tumor protein p53)
- CDKN2C (cyclin dependent kinase inhibitor 2C)
- NSD2 (nuclear receptor binding SET domain protein 2)
- P2RY8 (P2Y receptor family member 8)
- HLA-A (major histocompatibility complex, class I, A)
- USP7 (ubiquitin specific peptidase 7)
- CARD11 (caspase recruitment domain family member 11)
- KMT2D (lysine methyltransferase 2D)
- SIN3A (SIN3 transcription regulator family member A)
- CCND3 (cyclin D3)

In CLLSLL (52):
KDR, IKZF3, BCR, KRAS, ASXL1, MED12, KMT2D, NOTCH1, MAPK1, FAT3, SETD2, CREBBP, NTRK2, SALL4, SPEN, ROBO2, EGR2, SETDB1, BIRC3, H4C9, SF3B1, FAT4, CNOT3, ATRX, LRP1B,
ATM, NRAS, ZMYM3, TP53, BRAF, BTG2, DDX3X, CCND2, FBXW7, BCOR, MGA, DTX1, NF1, CHD2, MYD88, XPO1, ARID1A, RIPK1, LYN, FUBP1, BTG1, PTPN11, MTOR, IRF4, POT1,
NFKBIE, NXF1

In LGGNOS (42):
ARID1A, ARID1B, ARID2, ATRX, BCOR, BRAF, CDKN2A, CDKN2C, CHRDL1, CIC, DNMT3A, EGFR, ELF4, FUBP1, IDH1, IDH2, KAT6B, MAX, MED12, MET, MTOR, MYH11, NF1, NIPBL, NKX2-1,
NOTCH1, NRAS, PDGFRA, PIK3CA, PIK3R1, PLCG1, POT1, PTEN, PTPN11, RB1, RUNX1T1, SDHA, SETD2, SMARCA4, TCF12, TP53, ZBTB20

In LUNG (8):
ARID1A PML EIF1AX ATR SF3B1 NF1 MYO5A MEN1

In MBL (50):
- FAT1 (FAT atypical cadherin 1)
- LRP1B (LDL receptor related protein 1B)
- ZMYM3 (zinc finger MYM-type containing 3)
- MYCN (MYCN proto-oncogene, bHLH transcription factor)
- ARID1B (AT-rich interaction domain 1B)
- TPR (translocated promoter region, nuclear basket protein)
- PTEN (phosphatase and tensin homolog)
- DDX6 (DEAD-box helicase 6)
- PRKAR1A (protein kinase cAMP-dependent type I regulatory subunit alpha)
- FBXW7 (F-box and WD repeat domain containing 7)
- DDX3X (DEAD-box helicase 3 X-linked)
- NOTCH1 (notch receptor 1)
- CREBBP (CREB binding lysine acetyltransferase)
- SMARCA4 (SWI/SNF related BAF chromatin remodeling complex subunit ATPase 4)
- BRCA2 (BRCA2 DNA repair associated)
- CTNNB1 (catenin beta 1)
- SMARCB1 (SWI/SNF related BAF chromatin remodeling complex subunit B1)
- KMT2C (lysine methyltransferase 2C)
- KDM6A (lysine demethylase 6A)
- EP300 (EP300 lysine acetyltransferase)
- IDH1 (isocitrate dehydrogenase (NADP(+)) 1)
- TCF4 (transcription factor 4)
- FOXO3 (forkhead box O3)
- PTCH1 (patched 1)
- ARID2 (AT-rich interaction domain 2)
- NCOR1 (nuclear receptor corepressor 1)
- HIP1 (huntingtin interacting protein 1)
- TET1 (tet methylcytosine dioxygenase 1)
- SF3B1 (splicing factor 3b subunit 1)
- CHD7 (chromodomain helicase DNA binding protein 7)
- PIK3CA (phosphatidylinositol-4,5-bisphosphate 3-kinase catalytic subunit alpha)
- ASXL1 (ASXL transcriptional regulator 1)
- SMO (smoothened, frizzled class receptor)
- ZNF274 (zinc finger protein 274)
- TRIM33 (tripartite motif containing 33)
- BCOR (BCL6 corepressor)
- KAT6B (lysine acetyltransferase 6B)
- KMT2D (lysine methyltransferase 2D)
- STAG2 (STAG2 cohesin complex component)
- KDM3B (lysine demethylase 3B)
- WAS (WASP actin nucleation promoting factor)
- RNF213 (ring finger protein 213)
- NTRK2 (neurotrophic receptor tyrosine kinase 2)
- MAX (MYC associated transcriptional regulator X)
- TP53 (tumor protein p53)
- FAM174B (family with sequence similarity 174 member B)
- CCAR1 (cell division cycle and apoptosis regulator 1)
- ARID1A (AT-rich interaction domain 1A)
- LDB1 (LIM domain binding 1)
- GNAS (GNAS complex locus)

In NHL (55):
- ARID1A (AT-rich interaction domain 1A)
- B2M (beta-2-microglobulin)
- BCL11A (BCL11 transcription factor A)
- BCL2 (BCL2 apoptosis regulator)
- BCR (BCR activator of RhoGEF and GTPase)
- BIRC6 (baculoviral IAP repeat containing 6)
- BTG1 (BTG anti-proliferation factor 1)
- BTG2 (BTG anti-proliferation factor 2)
- BTK (Bruton tyrosine kinase)
- CARD11 (caspase recruitment domain family member 11)
- CASP8 (caspase 8)
- CCND3 (cyclin D3)
- CD58 (CD58 molecule)
- CD79B (CD79b molecule)
- CREBBP (CREB binding lysine acetyltransferase)
- DDX3X (DEAD-box helicase 3 X-linked)
- EBF1 (EBF transcription factor 1)
- EP300 (EP300 lysine acetyltransferase)
- EZH2 (enhancer of zeste 2 polycomb repressive complex 2 subunit)
- FBXO11 (F-box protein 11)
- FOXO1 (forkhead box O1)
- GNAI2 (G protein subunit alpha i2)
- ID3 (inhibitor of DNA binding 3)
- IRF4 (interferon regulatory factor 4)
- KLHL6 (kelch like family member 6)
- KMT2D (lysine methyltransferase 2D)
- MEF2B (myocyte enhancer factor 2B)
- MYC (MYC proto-oncogene, bHLH transcription factor)
- MYD88 (MYD88 innate immune signal transduction adaptor)
- NFKBIA (NFKB inhibitor alpha)
- NFKBIE (NFKB inhibitor epsilon)
- NOTCH2 (notch receptor 2)
- P2RY8 (P2Y receptor family member 8)
- PIM1 (Pim-1 proto-oncogene, serine/threonine kinase)
- POU2F2 (POU class 2 homeobox 2)
- PRDM1 (PR/SET domain 1)
- PRKCD (protein kinase C delta)
- PTPRD (protein tyrosine phosphatase receptor type D)
- RHOA (ras homolog family member A)
- RPL10 (ribosomal protein L10)
- RRAGC (Ras related GTP binding C)
- SGK1 (serum/glucocorticoid regulated kinase 1)
- SIN3A (SIN3 transcription regulator family member A)
- SMARCA4 (SWI/SNF related BAF chromatin remodeling complex subunit ATPase 4)
- SOCS1 (suppressor of cytokine signaling 1)
- SPOP (speckle type BTB/POZ protein)
- STAT3 (signal transducer and activator of transcription 3)
- STAT6 (signal transducer and activator of transcription 6)
- TBL1XR1 (TBL1X/Y related 1)
- TET2 (tet methylcytosine dioxygenase 2)
- TFAP4 (transcription factor AP-4)
- TMSB4X (thymosin beta 4 X-linked)
- TNFRSF14 (TNF receptor superfamily member 14)
- TP53 (tumor protein p53)
- XPO1 (exportin 1)

In PANCREAS (29):
- ATM (ATM serine/threonine kinase)
- DAXX (death domain associated protein)
- CDKN2A (cyclin dependent kinase inhibitor 2A)
- KDR (kinase insert domain receptor)
- SETD2 (SET domain containing 2, histone lysine methyltransferase)
- GRIN2A (glutamate ionotropic receptor NMDA type subunit 2A)
- MEN1 (menin 1)
- ZNF521 (zinc finger protein 521)
- SMARCA4 (SWI/SNF related BAF chromatin remodeling complex subunit ATPase 4)
- KMT2C (lysine methyltransferase 2C)
- SMAD4 (SMAD family member 4)
- LRP1B (LDL receptor related protein 1B)
- TP53 (tumor protein p53)
- FGFR1 (fibroblast growth factor receptor 1)
- KRAS (KRas proto-oncogene, GTPase)
- ARID1A (AT-rich interaction domain 1A)
- CREBBP (CREB binding lysine acetyltransferase)
- BAP1 (BRCA1 associated deubiquitinase 1)
- PREX2 (phosphatidylinositol-3,4,5-trisphosphate dependent Rac exchange factor 2)
- TGFBR2 (transforming growth factor beta receptor 2)
- RB1 (RB transcriptional corepressor 1)
- RNF43 (ring finger protein 43)
- GNAS (GNAS complex locus)
- NPRL2 (NPR2 like, GATOR1 complex subunit)
- TSC2 (TSC complex subunit 2)
- PTPN13 (protein tyrosine phosphatase non-receptor type 13)
- KMT2D (lysine methyltransferase 2D)
- MAP2K4 (mitogen-activated protein kinase kinase 4)
- FAT3 (FAT atypical cadherin 3)

In PAST (42):
KRAS BRAF LATS2 SETD2 NF1 PIK3CA SUFU PTPN11 KMT2C TCF4 DDX3X SMARCA4 H3-3A KMT2D KDM6A IDH1 PRKAR1A PDGFRA ASXL1 ARID1A PTEN NSD1 TP53 KDM3B STAG2
SMO CREBBP LDB1 CTNNB1 PPM1D ARID1B FBXW7 MAX ATRX EGFR SMARCB1 FAM174B PTCH1 FGFR1 MYCN BCOR ARID2

In RCC (23):
PLCG1 ARID1A FAT3 BAP1 PIK3CA CUL3 KMT2C MET TP53 TET2 PBRM1 CYLD MTOR TSC1 NF2 PTEN CDKN2A BRD4 BRCA2 KMT2D SETD2 VHL KDM5C

In SKIN (10):
TP53, PTCH1, SMO, LRP1B, NOTCH1, CTNNB1, ARID1A, MYCN, KDR, CDKN2A

In UCS (24):
ARID1A, BCLAF1, BCOR, CHD4, ERBB3, FAM135B, FBXW7, HIP1, KMT2D, KRAS, LRP1B, NF1, PDGFRB, PIK3CA, PIK3R1, PPP2R1A, PTEN, RB1, ROBO2, SPOP, TP53, U2AF1, WNT1, ZBTB7B

In CEAD (20):
- KRAS (KRas proto-oncogene, GTPase)
- MAP3K1 (mitogen-activated protein kinase kinase kinase 1)
- KMT2C (lysine methyltransferase 2C)
- TP53 (tumor protein p53)
- KMT2D (lysine methyltransferase 2D)
- ZNF521 (zinc finger protein 521)
- PTEN (phosphatase and tensin homolog)
- NBEA (neurobeachin)
- STK11 (serine/threonine kinase 11)
- ARID1B (AT-rich interaction domain 1B)
- CTNNA1 (catenin alpha 1)
- FBXW7 (F-box and WD repeat domain containing 7)
- HLA-A (major histocompatibility complex, class I, A)
- TGFBR2 (transforming growth factor beta receptor 2)
- LATS1 (large tumor suppressor kinase 1)
- PBRM1 (polybromo 1)
- NSD1 (nuclear receptor binding SET domain protein 1)
- PIK3CA (phosphatidylinositol-4,5-bisphosphate 3-kinase catalytic subunit alpha)
- CASP8 (caspase 8)
- CYSLTR2 (cysteinyl leukotriene receptor 2)

In PRCC (30):
ARID1B, ARID2, BAP1, BRAF, CHD2, CUL3, DNMT3A, ERBB2, HNF1A, KDM6A, KMT2C, KMT2D, KRAS, MET, NF2, NFE2L2, NRG1, NUP214, PBRM1, PCBP1, PIK3CA, PRDM2, PTEN, SETD2, SGK1,
SMARCA4, STAG2, TERT, TET1, TP53

In SACA (15):
ARID1B BAP1 BRAF CREBBP FAT4 FGFR2 KMT2C KMT2D NOTCH1 PIK3CA SMARCA2 SMARCA4 SPEN TP53 TYW2

In GB (16):
ARID2, ATRX, CUX1, EGFR, FAT1, IDH1, LRP1B, NF1, PDGFRA, PIK3CA, PIK3R1, PTEN, RB1, SETD2, SMO, TP53

In PANET (10):
SMARCB1, KMT2C, DAXX, SETD2, ATM, TSC2, ATRX, MEN1, PTEN, MTOR

In ACC (16):
KMT2C, TP53, DAXX, MEN1, FAT4, ZNRF3, PRKAR1A, KMT2A, ATRX, BCOR, NF1, SETBP1, CTNNB1, RB1, TNC, POLE

In SOFT_TISSUE (13):
NF1 RET PIK3CA TET2 RB1 MYH11 CTNNB1 PLCG1 PTEN TP53 POT1 CSMD3 ATRX

In PGNG (11):
BCOR VHL HRAS MLLT6 BIRC6 RANBP2 NF1 EPAS1 FGFR1 RET KMT2C

In SIC (11):
BCOR, CDKN1B, EGFR, FAT1, FAT3, KMT2A, MAX, NUP214, PTPRD, SNX29, TP53

In THYM (13):
BCOR, CNTRL, CSF1R, CYLD, GTF2I, HDAC4, HRAS, NF1, NRAS, PTPRB, SMARCA4, TP53, ZMYM3

In MGCT (10):
- BIRC6 (baculoviral IAP repeat containing 6)
- FAT4 (FAT atypical cadherin 4)
- KIT (KIT proto-oncogene, receptor tyrosine kinase)
- KRAS (KRas proto-oncogene, GTPase)
- LRP1B (LDL receptor related protein 1B)
- NOTCH1 (notch receptor 1)
- NRAS (NRAS proto-oncogene, GTPase)
- PIK3CA (phosphatidylinositol-4,5-bisphosphate 3-kinase catalytic subunit alpha)
- PTMA (prothymosin alpha)
- TET1 (tet methylcytosine dioxygenase 1)

In GIST (9):
- LRP1B (LDL receptor related protein 1B)
- SETD2 (SET domain containing 2, histone lysine methyltransferase)
- TP53 (tumor protein p53)
- CHD2 (chromodomain helicase DNA binding protein 2)
- MAX (MYC associated transcriptional regulator X)
- NF1 (neurofibromin 1)
- RB1 (RB transcriptional corepressor 1)
- KIT (KIT proto-oncogene, receptor tyrosine kinase)
- BRAF (B-Raf proto-oncogene, serine/threonine kinase)

In CHRCC (11):
UBR5, ROBO2, MTOR, TSC2, FLT4, TP53, SDHA, CDKN1A, PTEN, GRM3, KMT2D

In ACYC (12):
CDKN2A CRTC1 ESRRA HLA-A KMT2C KMT2D NOTCH2 PIK3CA PIK3R1 PPP2R1A RUNX1 TRRAP

In BLADDER (13):
SMARCA4, TNC, PIK3CA, CSF3R, CREBBP, FGFR3, TP53, RB1, KMT2D, KDM6A, FAT1, KRAS, JAK2

In LIHB (1):
CTNNB1

In RMS (3):
- CTNNB1 (catenin beta 1)
- NF1 (neurofibromin 1)
- LRP1B (LDL receptor related protein 1B)

In LNM (6):
- FNDC3B (fibronectin type III domain containing 3B)
- PTPRD (protein tyrosine phosphatase receptor type D)
- DDX3X (DEAD-box helicase 3 X-linked)
- STAT3 (signal transducer and activator of transcription 3)
- KMT2D (lysine methyltransferase 2D)
- TP53 (tumor protein p53)

In MDS (3):
TET2, DNMT3A, SH2B3

In ES (6):
EWSR1 EZH2 KMT2C SETD2 STAG2 TP53

In EPM (1):
- PIK3CA (phosphatidylinositol-4,5-bisphosphate 3-kinase catalytic subunit alpha)

In RBL (1):
RB1

In ATRT (1):
- SMARCB1 (SWI/SNF related BAF chromatin remodeling complex subunit B1)

Gene list: Cancer driver genes, all tumour types
Child terms with annotated genes: Driver genes in ANGS (27); Driver genes in UCEC (71); Driver genes in BRCA (118); Driver genes in OVT (54); Driver genes in AML (71); Driver genes in LIPO (6); Driver genes in GBM (48); Driver genes in HGGNOS (17); Driver genes in HNSC (72); Driver genes in COAD (42); Driver genes in COADREAD (82); Driver genes in LUAD (77); Driver genes in PAAD (64); Driver genes in CSCC (22); Driver genes in HCC (111); Driver genes in PRAD (95); Driver genes in STAD (74); Driver genes in PCM (53); Driver genes in MEL (83); Driver genes in WDTC (42); Driver genes in BCC (31); Driver genes in BLCA (93); Driver genes in CCRCC (46); Driver genes in ESCA (72); Driver genes in SKCM (30); Driver genes in STOMACH (18); Driver genes in ALL (30); Driver genes in CESC (40); Driver genes in PROSTATE (30); Driver genes in SARCNOS (5); Driver genes in OS (14); Driver genes in NBL (28); Driver genes in NSCLC (45); Driver genes in SCLC (27); Driver genes in READ (15); Driver genes in WT (8); Driver genes in CHOL (63); Driver genes in MLYM (58); Driver genes in ANSC (14); Driver genes in EGC (11); Driver genes in ESCC (22); Driver genes in MT (12); Driver genes in NETNOS (9); Driver genes in UM (10); Driver genes in VULVA (13); Driver genes in DLBCLNOS (86); Driver genes in GBC (10); Driver genes in LMS (15); Driver genes in NPC (37); Driver genes in LUSC (77); Driver genes in UTUC (21); Driver genes in PLMESO (39); Driver genes in BL (25); Driver genes in CLLSLL (52); Driver genes in LGGNOS (42); Driver genes in LUNG (8); Driver genes in MBL (50); Driver genes in NHL (55); Driver genes in PANCREAS (29); Driver genes in PAST (42)
